Erythrocyte galactose epimerase deficiency ORPHA:308473
Homo sapiens, Enrichr library Orphanet Augmented 2021

Set type: genes associated with a disease
Resource: http://www.orphadata.org/

Genes (101):
- ABHD11 (abhydrolase domain containing 11)
- ACY1 (aminoacylase 1)
- ADRM1 (ADRM1 26S proteasome ubiquitin receptor)
- AHCY (adenosylhomocysteinase)
- ALG3 (ALG3 alpha-1,3- mannosyltransferase)
- AP1S1 (adaptor related protein complex 1 subunit sigma 1)
- APEH (acylaminoacyl-peptide hydrolase)
- ARFIP2 (ARF interacting protein 2)
- ASL (argininosuccinate lyase)
- ATAD3A (ATPase family AAA domain containing 3A)
- ATG101 (autophagy related 101)
- BAIAP2L1 (BAR/IMD domain containing adaptor protein 2 like 1)
- CCDC51 (coiled-coil domain containing 51)
- CDC20 (cell division cycle 20)
- COASY (Coenzyme A synthase)
- CYC1 (cytochrome c1)
- DDOST (dolichyl-diphosphooligosaccharide--protein glycosyltransferase non-catalytic subunit)
- DPP3 (dipeptidyl peptidase 3)
- DYNC2I2 (dynein 2 intermediate chain 2)
- EBNA1BP2 (EBNA1 binding protein 2)
- EBP (EBP cholestenol delta-isomerase)
- EIF3I (eukaryotic translation initiation factor 3 subunit I)
- EIF5A (eukaryotic translation initiation factor 5A)
- EIF6 (eukaryotic translation initiation factor 6)
- ENO1 (enolase 1)
- ERGIC3 (ERGIC and golgi 3)
- EXOSC4 (exosome component 4)
- FASTKD4 (FASTK mitochondrial RNA regulator 4)
- FBXW9 (F-box and WD repeat domain containing 9)
- FDPS (farnesyl diphosphate synthase)
- FDXR (ferredoxin reductase)
- GALE (UDP-galactose-4-epimerase)
- GDF15 (growth differentiation factor 15)
- GFUS (GDP-L-fucose synthase)
- GMPPA (GDP-mannose pyrophosphorylase A)
- GSS (glutathione synthetase)
- HACL2 (2-hydroxyacyl-CoA lyase 2)
- HM13 (histocompatibility minor 13)
- IFRD2 (interferon related developmental regulator 2)
- ISOC2 (isochorismatase domain containing 2)
- KRT18 (keratin 18)
- LMAN2 (lectin, mannose binding 2)
- LRRC59 (leucine rich repeat containing 59)
- LYPLA2 (lysophospholipase 2)
- MPDU1 (mannose-P-dolichol utilization defect 1)
- MRPL12 (mitochondrial ribosomal protein L12)
- MRPL14 (mitochondrial ribosomal protein L14)
- MRPS12 (mitochondrial ribosomal protein S12)
- MRTO4 (MRT4 homolog, ribosome maturation factor)
- MVK (mevalonate kinase)
- MYDGF (myeloid derived growth factor)
- NANS (N-acetylneuraminate synthase)
- NME2 (NME/NM23 nucleoside diphosphate kinase 2)
- NOC2L (NOC2 like nucleolar associated transcriptional repressor)
- NR2F6 (nuclear receptor subfamily 2 group F member 6)
- NSDHL (NAD(P) dependent 3-beta-hydroxysteroid dehydrogenase NSDHL)
- NUDT8 (nudix hydrolase 8)
- P4HB (prolyl 4-hydroxylase subunit beta)
- PDIA4 (protein disulfide isomerase family A member 4)
- PDIA6 (protein disulfide isomerase family A member 6)
- PHB1 (prohibitin 1)
- PHLDA2 (pleckstrin homology like domain family A member 2)
- POC1A (POC1 centriolar protein A)
- POLR2H (RNA polymerase II, I and III subunit H)
- PPP1R14B (protein phosphatase 1 regulatory inhibitor subunit 14B)
- PRDX1 (peroxiredoxin 1)
- PUSL1 (pseudouridine synthase like 1)
- PYCR1 (pyrroline-5-carboxylate reductase 1)
- RASSF7 (Ras association domain family member 7)
- RPN2 (ribophorin II)
- RUVBL2 (RuvB like AAA ATPase 2)
- SDC1 (syndecan 1)
- SDF2L1 (stromal cell derived factor 2 like 1)
- SEC13 (SEC13 homolog, nuclear pore and COPII component)
- SERINC2 (serine incorporator 2)
- SLC25A1 (solute carrier family 25 member 1)
- SLC25A10 (solute carrier family 25 member 10)
- SLC25A5 (solute carrier family 25 member 5)
- SLC35A2 (solute carrier family 35 member A2)
- SLC35B2 (solute carrier family 35 member B2)
- SLC39A1 (solute carrier family 39 member 1)
- SLC4A2 (solute carrier family 4 member 2)
- SLC52A2 (solute carrier family 52 member 2)
- SPR (sepiapterin reductase)
- STOML2 (stomatin like 2)
- STRA13
- TK1 (thymidine kinase 1)
- TLCD1 (TLC domain containing 1)
- TMED9 (transmembrane p24 trafficking protein 9)
- TMEM141 (transmembrane protein 141)
- TMEM208 (transmembrane protein 208)
- TNFRSF12A (TNF receptor superfamily member 12A)
- TOMM34 (translocase of outer mitochondrial membrane 34)
- TRAF4 (TNF receptor associated factor 4)
- TUBA1C (tubulin alpha 1c)
- TUBB4B (tubulin beta 4B class IVb)
- TUBG1 (tubulin gamma 1)
- TUFM (Tu translation elongation factor, mitochondrial)
- UQCRC1 (ubiquinol-cytochrome c reductase core protein 1)
- VPS25 (vacuolar protein sorting 25 homolog)
- YIF1A (Yip1 interacting factor homolog A, membrane trafficking protein)
